CTD Gene-Chemical Interactions
Organism: Homo sapiens
Source: Harmonizome
Chemical-gene interactions curated from literature

ethyl bromophos: AR, ESR1, ESR2, NR1I2
2-cyano-3-hydroxy-N-(4-(trifluoromethyl)phenyl)-2-hepten-6-ynamide: DHODH, SMAD7
2,3-bis(4-nitrophenyl)acrylonitrile: PON1
2-(2-(3,4-dichlorophenyl)-2,3-dihydro-1H-isoindol-5-ylamino)nicotinic acid: KCNH2
N-(4-methoxy-3-(4-methylpiperazin-1-yl)phenyl)-3-methyl-4-(4-pyridyl)benzamide: HTR1B
dimethyl-4,4'-dimethoxy-5,6,5',6'-dimethylene dioxybiphenyl-2,2'-dicarboxylate: ABCB1, CASP3, GPT
NF157 compound: IL6, P2RY11
N-((3-(aminomethyl)phenyl)methyl)ethanimidamide: HMOX1, IREB2, NOS2, SNCA, TFRC, TNF
salicyl alcohol: BCHE, SOD2
pyrazolo(3,4-d)pyrimidine: EGFR, SRC
butane-2,3-dione thiosemicarbazone oxime: ALAD, IFNG, IL10, IL6, MPO, TNF
13,17,21-trimethyldocosa-12,16,20-trien-11-one: RPE65
2,3,5,6-tetrafluoro-4-methylbenzyl (Z)-(1RS)-cis-3-(2-chloro-3,3,3-trifluoroprop-1-enyl)-2,2-dimethylcyclopropanecarboxylate: NR1I2, SCN10A, SCN1B, SCN2B, SCN3A, SCN8A
13,14-dihydro-15-ketoprostaglandin D2: CXCL2, PTGDR2
  A prostaglandins D that has formula C20H32O5. (Chemical Entities of Biological Interest Ontology, CHEBI_72603)
5-((3-cyclobutyl-2,3,4,5-tetrahydro-1H-3-benzazepin-7-yl)oxy)-N-methyl-2-pyrazinecarboxamide: HRH3
5-((1,5-bis(4-methoxyphenyl)pyrazol-3-yl)dimethoxymethyl)-2-chlorobenzamide: MPO
dimethyl mercaptosuccinate: ACTA2, GPX1, SELENOP, TGFB1, TXNRD1
benzo(a)pyrene 7,8-oxide: EPHX1
  A pyrene that has formula C20H12O. (Chemical Entities of Biological Interest Ontology, CHEBI_34563)
N,N'-bis(2-1(piperidino)-ethyl)-3,4,9,10-perylene-tetracarboxylic diimide: TERT
dibenzo(a,l)pyrene diol epoxide: H2AX
N-hydroxy-2-aminofluorene: NAT1
N-(3-chloro-4-morpholin-4-yl) phenyl-N'-hydroxyimido formamide: CYP4A11, CYP4F2
3,4-dihydro-5-(4-(1-piperidinyl)butoxy)-1(2H)-isoquinolinone: AIFM1, BAX, CASP3, CASP9, MAPK14, PARP1
vasoactive intestinal peptide, 4-chloro-Phe(6)-Leu(17)-: PCNA, PRL, TGFB1, VEGFA, VIP
botulinum toxin type C: SLC12A5, SNAP25, STX1A, STX1B
alizarin 1-methyl ether: CTSK, NFKBIA, TNFRSF11B, TNFSF11
Shiga Toxin 1: AGT, CXCL8, EIF2AK2, F3, TNF
5-methoxy 3-(1,2,3,6-tetrahydro-4-pyridinyl)1H indole: HTR1B
MSX 3 compound: ADORA2A
bis(quercetinato)oxovanadium(IV): CAT
